Transcription factor: SOX2 (SRY-box transcription factor 2)
Species: Homo sapiens
Database: ChEA3, ReMap ChIP-seq library
Content: genes near the strongest ChIP-seq peaks of the factor, merged over experiments

Putative targets (1453):
SOX2, ZIC4-AS1, ZIC1, ZNF608, ZIC4, MIR1469, MLLT10, H4C5, MT-TG, MT-ND3, SKIDA1, MT-CO3, DLGAP1-AS2, MT-TR, MT-ND4L, MT-ATP6, MT-ATP8, MT-TK, MT-ND4, MT-CO2, MT-TD, MT-TS1, MT-CO1, MT-TY, MT-TC,
MT-TN, MT-TA, MT-TW, MT-ND2, MT-TM, MT-TQ, MT-TI, MT-TH, MT-TS2, MT-TL2, MT-ND5, MT-ND1, MT-TL1, H2BC8, H2AC8, H2BC7, H2AC7, MT-RNR2, MT-TV, NR2F2-AS1, H3C4, MT-ND6, MT-TE, MT-CYB, MT-RNR1,
MT-TF, NR2F2, MT-TT, DLGAP1-AS1, MT-TP, H3C6, H4C4, MALAT1, SOX21, SOX21-AS1, MIR9-2, MEF2C-AS2, MIR1915HG, MIR1915, LINC00391, MIR6870, H1-3, GAPLINC, RN7SL585P, ZEB2-AS1, MIR219A2, ZIC5, ZIC2, PTCH1, IRF2BP2,
TNRC18, LMNA, MEX3A, MYCL, ETV1, DUSP6, SPEN, MIR9-2HG, MAP1B, NR2F1-AS1, CP, TLE1, H4C6, TLE3, NR2F1, ZEB2, HBP1, QKI, CAHM, URM1, MIR4674, NALT1, NOTCH1, H2BC6, MIR9-3,
PRTG, SNORD118, BCL11A, CLYBL-AS2, TMEM107, PCDH18, MSI1, MIR4648, RNU6-491P, LINC01465, MIRLET7I, LZTS1-AS1, JAG1, JAKMIP2-AS1, ZNF436, ZNF436-AS1, RAB25, GHRH, RNU2-34P, RNU6-10P, RNU5A-1, IGFBP2, H4C7, PARP16, ZNF775,
MIR92B, SOX13, CLYBL-AS1, RNU5B-1, MIAT, SNORD74B, TLE4, LINC02172, ITGB8, TRIT1, LINC01798, HEXB, GLI3, VAMP2, TSEN15, LFNG, THUMPD3-AS1, MUC1, RNA5SP257, BORCS6, FZD2, SETD5, PLCH1, LRRN3, HNRNPR,
ENC1, ID1, LAMTOR2, CHD2, KIZ-AS1, MIR9-3HG, MIR3175, H3C7, ETV5, NUAK2, MIR2277, SALL2, LINC00184, PANTR1, SOCS3, FAM174B, MIATNB, RIC8B, UBQLN4, EFNB2, MIR3193, CKS1B, SHC1, RN7SL706P, FZD7,
POU3F3, MIR4258, H2BC9, LINC02240, CCDC140, SMNDC1, SIPA1L2, IL17RD, PER1, PAX3, MIR124-2HG, FLAD1, SRGAP3-AS3, AKIRIN2, ANXA2, LINC00557, LINC00554, CERCAM, PTMA, INTS9, HMBOX1, EPHB3, LINC01173, SLC7A11, FOXB1,
RN7SL39P, WDR74, RNU2-2, TRAF4, EMSY, RN7SL734P, RNA5SP89, RN7SL108P, JARID2-AS1, SNORD22, ARID2, CHD1-DT, SNORD30, CHD1, TFAP2A-AS1, SNORD28, H2BC5, LZTS1, TAF13, SNORD27, TMEM167B, GADD45G, VPS37B, SNORD26, TOP2B,
SNORD25, MIR4442, LINC02525, RNU7-1, SNHG1, JARID2, SLC3A2, IFRD1, C12orf57, BMP7, ADAR, MIR124-2, GPR19, MIR125B1, GAS1, RN7SL236P, LIN28A, YWHAZ, BCYRN1, RNF130, VIM, TRDMT1, LCA5, MIR1244-1, ABALON,
ZNF532, ZNF524, EPCAM, MIR205HG, OGA, SNORA24B, PRRC2B, METTL24, SLC25A36, TLCD1, SHF, MIDN, LINC01619, REPIN1, MIR205, NR4A3, ARID1B, MIR4466, PHF5A, RNU4-1, THAP2, PTPN6, KCNIP2-AS1, H1-4, LINC02387,
ACO2, WLS, VIM-AS1, TKT, MIR152, FIZ1, ABHD10, NEK8, RNU4-2, LINC01554, LINC02288, RN7SL181P, FGFBP3, ZNF516, ZNF516-DT, GAS1RR, BTG1, ZNF184, COPZ2, SLC2A12, COLGALT2, TUBA1A, POU2F1, BCL2L1, RNU6-171P,
HEXIM2, PBX1, KIF21A, LINC02289, MIR21, ZFC3H1, CITED2, LINC00994, MIR4785, CRYBA1, YPEL4, TUBA1C, MIR629, SNORD4B, ITPRIP, CLP1, LINC01840, SNORD42A, PLXNA2, PYGO2, MIR4803, H3C11, PHLDA1, IGDCC3, MIR4288,
H4C13, ADAMTSL4-AS1, SRP14, SRP14-DT, MCL1, ZNF865, SNORD4A, LENEP, ZBTB6, LIN28B, TFAP2A, RNU7-160P, NUAK1, SCGB3A2, TCIM, ARID1A, HEXIM1, H1-5, CDK6, ARRDC3-AS1, SERTAD2, LINC01629, CAPRIN1, FBXO9, CDON,
H4C2, H3C12, H2AC17, GSN, ID3, RN7SL600P, H2BC17, NAIF1, SLC25A25, RN7SKP91, CIPC, MEGF9, CHASERR, MIR3917, SIRT4, MTX1, LINC03042, INSM1, G2E3, LINC02219, ARRDC3, RN7SL685P, SNORD42B, STMN1, H2AC16,
SHOC2, SRGAP3-AS2, UQCRHL, BBIP1, MEIS1-AS2, TENM2, ASXL3, SRP9, DYNLT4, BAHCC1, THBS3, RFX4, ADNP, H3C2, ID2, PCDH10, H4C1, ADNP-AS1, RPL23A, KITLG, ZNF292, BTBD19, HES3, ZBTB26, RNU7-169P,
RN7SL473P, RNU1-117P, ZBTB20-AS2, CIRBP, IFI16, NFE2L1, H2AC4, SESN3, PLK3, H3C1, ANGPT1, ZDHHC5, PIK3C2B, MIR130A, HMMR, NUDCD2, PCBP1-AS1, LINC01213, GREB1, BMI1, RFX3, GPRC5B, RAB34, TRABD2A, YAP1,
G2E3-AS1, TMSB10, FBXL14, NDUFS5, SCYL1, RNU7-26P, SESN1, VCAN, NES, H4C9, CEP57L1, CDC14B, SCD5, LINC01625, LAMC1, KLC1, ISCA1, H2BC12, LGR4, NR6A1, RNU6-373P, H2AC12, SLIT2, ALCAM, HSPH1,
LINC02038, MIR378D2, MIR3143, RNU5E-1, PREX2, RFX3-DT, BTBD10, RC3H2, PAH, SYNCRIP, ASF1A, LINC01852, ASCL1, CFAP20, LINC02453, DPM1, BAG5, TCF12, AMOTL2, RRAGD, FUBP1, ATP5F1D, GSN-AS1, COA8, RNU5E-4P,
RNU6-450P, DNAJB4, MOCS3, LINC02265, RAB14, PRICKLE2-AS2, FGD6, CEP95, CALM2, LINC00404, PPM1B, CEP41, VEZT, INVS, ERP44, SMG7-AS1, SMG7, GIPC2, PSMG4, MIR4680, DDX5, CALCRL, IRF2BPL, ATN1, LINC01363,
SOX1-OT, EBAG9, RNU6-142P, FJX1, KLF3-AS1, RN7SL75P, H2AC6, PCDH8, COMMD3-BMI1, CILK1, H2BC4, ADGRL2, POU3F2, CNN3, TUBB2B, PGS1, RNU6-384P, ZNF609, LINC00578, TERF2, SFPQ, DPH6-DT, DPH6, H1-1, MBNL1-AS1,
COMMD3, LINC01159, FZD3, ABCE1, DTX4, FMC1-LUC7L2, ANAPC10, PAPPA-AS2, GOLIM4, PCBP1, FYN, SHROOM3, MIR7845, LINC01132, ZFHX4-AS1, KLF3, KMT2A, FBXL19, CCDC90B, LINC01778, FBXL19-AS1, ID2-AS1, DDX17, MIR620, RN7SL413P,
PALM2AKAP2, MYL11, ZBTB7B, AXIN2, LINC01997, ENAH, H2AC11, LUC7L2, KLF7, ICMT-DT, MEIS1-AS3, MEIS1, COX20, H2BC11, MIR6883, ZNF48, MIR3128, TBC1D10B, ICMT, C2orf42, CORO1C, PBXIP1, IRS1, TIA1, LINC02032,
SCARNA2, TOB2, SP8, TRIM71, MIR4740, TP53, TEAD1, PGM2L1, CUEDC1, ZFHX4, TBC1D17, EPHA4, MIR548AL, SRSF11, LRRC40, FRY-AS1, ZNF668, ZNF646, CARM1, RNU5D-1, LMCD1, STX5, FMC1, WRAP53, FAABTP,
OLFML3, SFRP2, RNU4ATAC, PSMD6, EIF1, ZCCHC3, NAB2, RNA5SP217, CSNK1A1, C20orf96, NEMP1, MYADM, RNA5SP76, SOX1, KLF6, ARHGEF37, COL17A1, MARCHF6, MIR200CHG, LINC01816, PIK3R1, TAGLN3, PNKP, PDGFC, LIX1L,
RNU4-68P, BZW2, AKT1S1, BTAF1, TRMT61A, CCNG2, GDF11, SEC22C, MIR5093, NCAPG, ANKMY2, MIR200C, DCAF16, PRR11, RNA5SP44, SKA2, METTL3, RNU6-1201P, JAM2, NKTR, EMP1, H2BC3, TMPO, MIR6827, GSK3A,
MIR141, RNU6-1088P, ZMYND8, MIR3115, PHF12, RNU5E-6P, G3BP1, MIR16-2, MIR15B, ANKHD1-EIF4EBP3, CCNG1, ANKHD1, RABGAP1, ERF, COTL1, LINC00887, NDST1-AS1, SPRY2, PER2, RNU6-37P, NDST1, ZNF579, SPMIP3, ACTR1A, MARK1,
MAP3K7, CELF3, RN7SL392P, TSPAN13, ATOX1, TMPO-AS1, CCN2, RFX7, CCDC163, RBBP6, MMACHC, TXNDC9, LINC01800, RNU2-4P, PELI1, SNORA20B, SH3BP4, HNRNPDL, MEGF10, H3C3, ENOPH1, MLLT3, CTBP2, NRARP, EXT1,
KMT2B, MIR561, SUFU, PIPOX, RN7SL731P, NEBL-AS1, CDH2, TUT1, PNRC2, BLID, KDM1A, ACTB, RN7SL356P, ANKRD34A, NEBL, SMAD4, COX7A2, DCUN1D4, F2RL1, MIR5047, POLR3GL, FBXO16, RNU6-15P, TEX9, CBARP,
SOX5-AS1, TCAF1, IFT80, FKBP3, ADAMTSL1, ZSCAN2, PAK1, RNU6-566P, SFR1, DPYSL5, JUP, TCF7L2, PSMD6-AS2, FANCM, RN7SL104P, MFHAS1, PIF1, SMC4, TP53INP1, MTBP, MRPL13, LINC01392, MIR3064, LRMDA, HNRNPU,
TM4SF1-AS1, MIR301A, RNU6-1196P, PSMD6-AS1, UBTD2, LINC00910, TM4SF1, PHF23, RN7SL794P, TES, TRIM46, ARIH1, RNY1P6, ATF6, LINC00472, OLFML2A, TENT5B, PBX3, RN7SKP249, BICD1, ANKRD6, ZFAND6, RNF175, NEK10, GABARAP,
MIR1285-2, GLRA1, BCL9, RNU6-682P, HJV, KRTCAP2, MMRN1, MIR4714, C5orf63, RBMS3-AS3, TMEM202-AS1, THAP9, TBPL1, RNA5SP450, LINC01280, FER1L6-AS1, RNU6-608P, ARF4-AS1, PALMD, RPL17, THAP9-AS1, ZMIZ1-AS1, RPL17-C18orf32, RIIAD1, PRDX1,
GULP1, CBX1, SEC31A, RNU6-494P, INTS6-AS1, EIF5B, PROCA1, UQCRQ, ZNF358, SPRED2, GDF9, CFAP58-DT, IGF2BP3, H3C8, MIR30A, ANKRD1, TRIM2, LINC01698, SEPTIN1, RNA5SP268, LIN28B-AS1, CFAP58, ARF4, MAIP1, RNU1-101P,
SNORD58B, MIR4269, RN7SL76P, DTWD1, BMF-AS1, GPC6, MIR4738, FAM227B, RNU5F-1, TYW5, LINC01186, WDFY2, UNK, WEE1, RAB6A, BRD10, LEAP2, MAT2B, PRDM14, MIR4665, SNORD58A, TOX, ZMIZ1, TSLIG3A, HES1,
EEF1G, MIR4478, DAZL, ZSWIM6, RNU4-49P, ZNF770, MTF2, MIR3165, WDR36, H2BC10, RANBP6, KDM3A, SMPDL3A, TMED5, LRRC17, SNX11, DHDDS, TMSB4X, EFNB3, PROSER1, CCDC18, RNU6-740P, DHX9, WASL, ARHGAP5-AS1,
NRIP1, MIR181A1HG, CDKN1B, LRTOMT, PON2, NHLRC3, MDM4, FLRT3, NUMA1, CIC, RNA5SP179, MIER1, PRDM12, DNAI4, H1-2, NR1D1, AKIRIN1, ARHGAP5, EN2, DVL2, PNISR, SCARNA12, RNU6-433P, IBTK, RNVU1-33,
MIR548F2, MIR3913-1, RN7SKP253, ARPC5, PIAS1, VTA1, CKB, DUSP12, USP3, ZNF703, PDP1, CCT2, RGL1, LHFPL3-AS2, FAT4, TRAK1, MIR6090, CCDC85C, PIP5K1B, H3-3B, CYTH2, BEST4, EIF3M, PPP1R12B, SCD,
SRSF10, COL12A1, PSMB7, CCND1, INTS6, ETV5-AS1, RNU4-14P, RNU6-913P, ZBTB20-AS3, AASDH, MIS18BP1, KIF2C, DDIT4, CCDC9, GDAP2, TMEM63C, WDR3, ELOVL5, ARID5B, FREM1, CIRBP-AS1, TMEM88, RNU6-1127P, HMMR-AS1, OPCML,
CACHD1, GNAI1, PANK3, RRAS2, CYB5B, DBP, FADS2, FAM24B, TESK2, KIFBP, NAV2-AS2, RNF13, TMEM258, AJUBA, TFEC, FEN1, ING1, SNORA63D, SNORD58C, ABCA13, MIR611, PRR34, MAP2, MIR6083, PLCD3,
PRR16, MIRLET7BHG, CRABP1, SMAD7, PRR34-AS1, CYB5D1, RNY1P15, KAT2B, IFITM3, H2BC15, RNA5SP363, TSC22D2, SPARCL1, NLGN1-AS1, ANKUB1, LINC01953, PCYOX1, LINC01626, AP3M2, CARS2, MORC3, RNVU1-6, CHORDC1, CRYGS, H2AC15,
MEAK7, TNFRSF11B, KLF5, LEF1, MAD2L2, DRAXIN, SEMA3B-AS1, H4C12, HIP1R, CTNNB1, NPTN, PWWP2A, LEF1-AS1, RNU6-1187P, ZNRF3-IT1, COL5A2, CSTF3-DT, RAP2B, PPME1, MIR583, SEMA3B, PLA2G1B, MIR4711, AP4M1, NEAT1,
H4C8, C2CD3, TMEM78, PEX5L-AS2, MCM7, PPP1R15A, RNU6-228P, ACBD4, ZBTB18, PIM1, CBX2, CCDC117, ZNF784, FZD1, HMGA2, LINC01719, KDM2B, SLIT2-IT1, H4C3, MIR2682, RN7SL69P, EXOSC2, CAPNS2, HMGB2, FRAS1,
MIR3173, GCLC, FOSB, GJA1, GLS, TNPO1, NABP1, RNU6-61P, TAX1BP1, CSTF3, FUZ, MIR137, H2BC13, DDIT4-AS1, BCL6, FSCN1, ERCC1, H2AC13, GSG1, GAST, MBIP, RNU6-653P, POLG2, BBC3, LINC00881,
H1-6, PTOV1-AS1, LINC02134, LINC02029, MIR5787, PTOV1, PCDHGC5, CRY1, SRRM4, TEX46, SDC2, AURKB, SRSF7, GEMIN6, HMBOX1-IT1, OSTM1, RN7SKP119, H3C10, RAD23B, SMAD3, ACYP2, PSME4, ZFP36L1, MIR137HG, GALK2,
MIR1289-2, COPS2, C6orf141, MIR1539, PPM1A, CD200, RNU6-1137P, PTTG1, NR2E1, SLU7, LINC01564, VAPA, C18orf32, RNU7-20P, NNMT, E2F7, CHRNA1, PPARGC1A, PTP4A2, PEX5L-AS1, MED25, SCG2, CEP63, RPL18, MIR4749,
NRBF2, EFNA5, DUSP1, SLC16A1-AS1, MIR5584, SLC2A3, RNU6ATAC4P, RNU6-968P, CA6, ECHDC1, MIR6843, CLU, MMP10, PSMA2, SPHK2, PKNOX2-AS1, PKNOX2, MRPL32, ETF1, FABP7, PGPEP1, ANAPC13, MYL12A, MXI1, MLEC,
KLF7-IT1, MCOLN1, AMPD3, MYOSLID, H4C11, RN7SL8P, RN7SKP52, ELOVL6, SPRY4-AS1, FGFR2, ERBB4, MIR324, MIR3129, GREB1L, COPS5, NFIB, UBE2T, SLC16A1, PTOV1-AS2, KIF1B, KANSL1L, LRP2, KCNN2, SLC30A9, PAUPAR,
RNU6-487P, SP3, LGI1, EIF1B, EIF1B-AS1, ARHGAP31-AS1, DMTF1, REPS1, CDH6, KDM6B, MIR6747, PHLPP2, SPRY4, LINC01962, MIR3914-1, GNAI2, NPM3, PHB2, TACC1, RNU6-1331P, MYO1B, MARCKS, PRICKLE2-AS3, IER2, MIR3681HG,
EMG1, STX10, IQCH-AS1, RNU6-1082P, RN7SKP247, POLR1F, MTA2, MIR4444-1, TRNP1, OLMALINC, FOXN2, FBXW7, JAM3, MIR3190, ZNF367, HNRNPA3, ATP6V1A, LMO1, LINC02580, MIR4453HG, DYNLT5, PLEKHA3, EEF1A1, RNU2-59P, IQCH,
NAA50, GFM2, YEATS2, IER5, LINC01603, MIR4453, DLG4, C15orf61, NSA2, AAGAB, MYL12B, ELP5, E2F6, SLC35D1, KCTD4, HM13-AS1, SAP30, RPPH1-3P, CD2BP2, LLGL1, PKN2-AS1, LINC02435, RN7SL513P, H2AC14, LINC01549,
LINC01490, PAM, MIR1256, DHRS3, LRIG1, MMADHC, TSPYL1, C8orf58, H2BC14, FEM1B, MOB3B, BBX, TLR4, S100A2, CACNA2D3-AS1, RNU6-765P, SLC36A2, EPC1, VAT1, PKN2, LINC01013, HNRNPA1, RND2, PLEKHA4, CBX5,
SRGAP3-AS4, FAM53B, MIR4257, ZBED11, FBXL5, AGPAT5, FOS, ESRRA, RNA5SP38, LINC00880, ERLIN2, MNT, UGP2, ATXN1, ZNF474, MCPH1-AS1, MSL1, ACADVL, ENO2, UTRN, RN7SL215P, RPL15, ZSCAN9, NRP2, DCAF4L1,
ARL4D, MYO16-AS1, SERINC5, PAX6, MUS81, MIR4750, LSM4, RN7SKP122, EXTL2, KIF13A, SPATA7, TSLIG1, MIR3146, PHGDH, SLC30A7, RBBP4, TRIM44, CTDNEP1, LINC00899, LRRN1, TIGD6, PTK7, KLHL7, RNU6-769P, GPA33,
NUFIP2, HMGXB3, ARGLU1, KLHL7-DT, PJA2, ZNF366, MIR3938, RNA5SP111, RNA5SP151, BBS10, GPR85, BMP5, SNORD127, CBLB, ARHGAP32, ZBTB32, CBX8, TRIM7, IFNK, RSRC2, TRAF6, FKBP7, NRCAM, PTPRZ1, CCDC34,
AFDN, HECTD2, SMPX, EXPH5, CHN1, ICE2, TRIM8, RORA-AS1, ZBTB40, PTRH2, PLAAT2, CFL1, AFDN-DT, RAD1, RNA5SP495, MYOF, DSE, BRIX1, TRIM45, FOXN3-AS1, RNU1-62P, MIR5689HG, TSPYL4, SGIP1, GADD45A,
KNTC1, RNA5SP256, MIR181A2HG, LINC02538, LINC01914, TTC9C, RAG1, PHLDA3, TPX2, PHTF1, USP53, HNRNPUL2-BSCL2, SERTAD4-AS1, HNRNPUL2, RNU6-613P, TNKS, EXOC5, AP5M1, CTDSP2, LDB1, METTL15, RNU6-618P, SACS-AS1, SULF1, KIF18A,
VMP1, YWHAQ, CA14, HS3ST5, ADM, PPRC1, GPR153, SCAF11, CCNL1, CD44-AS1, MIR1252, CATSPERZ, INTU, SPSB4, LYSMD3, MIR5006, DENND4A, TRIB2, LINC00705, ZNF143, RSF1, FGF8, AAMDC, TOB1, MYCNOS,
MIR106B, LINC02409, ARL4A, ARHGAP26-IT1, PRTFDC1, CAVIN1, ZSWIM4, MTRF1L, MIRLET7A2, AUTS2, NTMT2, SNORD63B, CYP46A1, PDCD10, FNTB, MIR93, SERPINI1, APC2, PRKCG, RNU7-151P, GBX2, C5orf47, MSI2, FUT8-AS1, WASF2,
SLC38A2, MIR25, IKZF2
